Hydrocortisone 17-butyrate
Homo sapiens, DSigDB

Evidence: approved drug, ChEMBL activity

Targets (1):
- NFE2L2 (NFE2 like bZIP transcription factor 2): Potency 23.1 nM
